SKP1 (Homo sapiens): relations recorded in curated interaction databases

SKP1 interacts with AAR2 (BioGRID) [PMID 28515276]; ABI1 (BioGRID) [PMID 35831314]; ACTB (BioGRID) [PMID 35271311]; ACTC1 (BioGRID) [PMID 30890647]; AHCYL1 (BioGRID) [PMID 22939629]; AMER1 (IntAct) [PMID 17510365]; ANAPC1 (BioGRID) [PMID 33961781]; ANAPC2 (BioGRID) [PMID 33961781]; ANAPC4 (BioGRID) [PMID 33961781]; ANAPC5 (BioGRID) [PMID 33961781]; ANKHD1 (HPRD) [PMID 14743216]; ANKRD28 (BioGRID) [PMID 35831314]; ANKRD36BP1 (IntAct/BioGRID) [PMID 25416956]; APIP (IntAct/BioGRID) [PMID 25416956]; ARB2A (IntAct/BioGRID) [PMID 27705803, 33961781]; ARF1 (DIP) [PMID 21572988]; ARHGEF6 (IntAct/BioGRID) [PMID 27705803, 32203420, 33961781]; ARHGEF7 (IntAct/BioGRID) [PMID 27705803, 33961781]; ARID1A (BioGRID) [PMID 26400522]; ARIH1 (BioGRID) [PMID 27565346, 33961781, 35831314]; ASIC4 (BioGRID) [PMID 33961781]; ATP6V1B2 (BioGRID) [PMID 22939629]; ATXN1 (IntAct/BioGRID) [PMID 25959826, 32814053]; AURKA (BioGRID) [PMID 23443559]; AURKB (BioGRID) [PMID 31586073].
SKP1 interacts with BACH1 (BioGRID) [PMID 31257023]; BAG3 (BioGRID) [PMID 23824909]; BAP1 (BioGRID) [PMID 35446349]; BCL6 (IntAct/DIP) [PMID 22113614]; BCOR (IntAct/BioGRID) [PMID 16943429, 24981860, 26687479, 27505670, 27705803, 33961781]; BCORL1 (IntAct/BioGRID) [PMID 24981860, 27705803, 33961781]; BHLHE40 (BioGRID) [PMID 33961781]; BMAL1 (DIP) [PMID 23503662]; BMI1 (BioGRID) [PMID 24981860]; BMP7 (BioGRID) [PMID 30663414]; BOC (BioGRID) [PMID 33961781]; BORA (BioGRID) [PMID 18378770]; BRCA1 (BioGRID) [PMID 23086937]; BRD1 (BioGRID) [PMID 31753913]; BRD3 (BioGRID) [PMID 30554943]; BTF3 (BioGRID) [PMID 33644029]; BTG1 (BioGRID) [PMID 22975506]; BTG2 (BioGRID) [PMID 22975506]; BTRC (BIND/IntAct/DIP/BioGRID/HPRD) [PMID 9660940, 9990852, 10023660, 10066435, 10074433, 10228155 and 48 more]; C9orf72 (IntAct) [PMID 29950492]; CACYBP (IntAct/BioGRID/HPRD) [PMID 11389839, 22295074, 25241761, 27099442, 28196083, 29099417 and 1 more]; CAND1 (IntAct/DIP/BioGRID) [PMID 12504026, 18667692, 21145461, 29499133]; CAPZB (BioGRID) [PMID 35271311]; CARM1 (BioGRID) [PMID 34480022]; CBLN4 (BioGRID) [PMID 33961781].
SKP1 interacts with CBX2 (BioGRID) [PMID 24981860]; CBX4 (IntAct/BioGRID) [PMID 27705803]; CBX8 (IntAct/BioGRID) [PMID 24981860, 27705803]; CCDC22 (IntAct/BioGRID) [PMID 23563313]; CCDC6 (IntAct/BioGRID) [PMID 23108047]; CCDC8 (IntAct/DIP/BioGRID) [PMID 21572988, 27705803, 31343991]; CCNA2 (IntAct/BioGRID) [PMID 16209941, 26496610, 33422522, 33961781]; CCNB1 (BioGRID) [PMID 33961781]; CCNB2 (BioGRID) [PMID 33961781]; CCND1 (DIP/BioGRID) [PMID 17081987, 17205132, 19412162]; CCNF (IntAct/DIP/BioGRID) [PMID 17215248, 20596027, 21640084, 22632967, 28614300, 28954236 and 8 more]; CCNG2 (BioGRID) [PMID 18784254]; CCP110 (DIP) [PMID 20596027]; CCT2 (DIP) [PMID 21572988]; CCT3 (DIP) [PMID 21572988]; CCT6A (DIP) [PMID 21572988]; CCT6B (DIP) [PMID 21572988]; CCT7 (DIP) [PMID 21572988]; CD48 (BioGRID) [PMID 33961781]; CDC16 (BioGRID) [PMID 33961781]; CDC23 (BioGRID) [PMID 33961781]; CDC25A (IntAct/BioGRID) [PMID 12234927, 14603323, 14752276, 15536641, 27432908, 28330616]; CDC25B (BioGRID) [PMID 27432908]; CDC27 (BioGRID) [PMID 33961781]; CDC34 (IntAct/HPRD) [PMID 10713156, 19945379].
SKP1 interacts with CDC37 (IntAct/BioGRID) [PMID 25036637]; CDCA3 (IntAct/BioGRID/HPRD) [PMID 12679038, 15070733, 19159283]; CDH2 (BioGRID) [PMID 25143387]; CDHR4 (BioGRID) [PMID 33961781]; CDK10 (BioGRID) [PMID 36736316]; CDK13 (BioGRID) [PMID 36736316]; CDK2 (IntAct/BioGRID) [PMID 7553852, 9636170, 16209941, 16979657, 23602568, 25852190 and 4 more]; CDK3 (IntAct/BioGRID) [PMID 23602568]; CDK4 (IntAct/BioGRID) [PMID 21988832]; CDK5RAP2 (DIP) [PMID 25503564]; CDK9 (BioGRID) [PMID 11689688]; CDKN1A (IntAct/BioGRID) [PMID 16376880, 25241761, 27215384]; CDKN1B (IntAct/BioGRID) [PMID 10559916, 16209941, 23910095, 35831314]; CDT1 (BioGRID) [PMID 31160578]; CENPE (BioGRID) [PMID 16682006]; CEP68 (IntAct/DIP) [PMID 25503564]; CFAP410 (BioGRID) [PMID 32891887]; CFLAR (BioGRID) [PMID 32313199]; CFTR (IntAct/BioGRID) [PMID 26618866, 29924966]; CHMP4B (BioGRID) [PMID 31586073]; CHMP4C (BioGRID) [PMID 31586073]; CHRND (BIND) [PMID 15070733, 15735746]; CHUK (HPRD) [PMID 14743216]; CKAP4 (IntAct/BioGRID) [PMID 27705803]; CKS1B (BIND/IntAct/BioGRID) [PMID 12813041, 15772084, 16209941, 16979657, 19786724, 23589337 and 3 more].
SKP1 interacts with CLEC16A (BioGRID) [PMID 36538041]; COP1 (BioGRID) [PMID 19295130]; COPS3 (BioGRID) [PMID 19295130]; COPS4 (BioGRID) [PMID 19295130]; COPS5 (IntAct/BioGRID) [PMID 21145461, 31950832]; COPS6 (IntAct/BioGRID) [PMID 19295130, 21145461]; COPS7B (BioGRID) [PMID 33961781]; COPS8 (BioGRID) [PMID 35831314]; CORO1C (BioGRID) [PMID 26344197]; CRBN (BioGRID) [PMID 29370161]; CRY1 (IntAct/BioGRID) [PMID 17463251, 25756610, 33961781]; CRY2 (IntAct/BioGRID) [PMID 17463251, 33961781]; CSNK2A1 (BioGRID) [PMID 35271311, 35831314]; CSNK2A2 (BioGRID) [PMID 35271311, 35831314]; CSNK2B (BioGRID) [PMID 35831314]; CTBP1 (IntAct/BioGRID) [PMID 31041561, 36688959]; CTNNB1 (IntAct/BioGRID/HPRD) [PMID 9990852, 11389839, 12820959, 18805092, 21466614, 25241761 and 1 more]; CUL1 (BIND/IntAct/DIP/BioGRID/HPRD) [PMID 9430629, 9636170, 9663463, 9736735, 9827542, 9990852 and 73 more]; CUL2 (IntAct/DIP/BioGRID) [PMID 21145461, 21572988, 35831314]; CUL3 (IntAct/BioGRID) [PMID 21145461, 35563538, 35831314]; CUL4A (IntAct/BioGRID) [PMID 21145461, 22474075, 36688959]; CUL4B (IntAct) [PMID 21145461]; CUL5 (IntAct/BioGRID) [PMID 21145461]; CUL7 (IntAct/DIP/BioGRID/HPRD) [PMID 10531037, 12481031, 17998335, 21572988, 23045529, 27705803 and 3 more]; CUL9 (BioGRID) [PMID 31343991].
SKP1 interacts with DAB2IP (BioGRID) [PMID 24912918]; DCAF4 (BioGRID) [PMID 30945288]; DCAF7 (IntAct/BioGRID) [PMID 27173435]; DDB1 (DIP) [PMID 23314863]; DDX19B (IntAct/HPRD) [PMID 16169070]; DEDD (BioGRID) [PMID 33961781]; DHRS4 (BIND) [PMID 15070733, 15469821]; DLD (IntAct/BioGRID) [PMID 29128334]; DLG5 (BioGRID) [PMID 31787846]; DNM1L (IntAct/BioGRID) [PMID 29128334]; DOT1L (IntAct/BioGRID) [PMID 20203130]; DRG2 (BioGRID) [PMID 22450327]; DYNLL1 (IntAct/BioGRID) [PMID 20360068, 27705803, 35271311]; DYNLL2 (IntAct/BioGRID) [PMID 27173435, 35271311]; ECT2 (BioGRID) [PMID 31586073]; ECT2L (IntAct/BioGRID) [PMID 32203420, 33961781]; EED (BioGRID) [PMID 24457600]; EEF2K (BioGRID) [PMID 22669845]; EFTUD2 (BioGRID) [PMID 28515276]; EGLN3 (BioGRID) [PMID 26972000]; ELAVL1 (BioGRID) [PMID 19322201]; EML3 (BioGRID) [PMID 33961781]; EML4 (IntAct/BioGRID) [PMID 27705803, 33961781]; ENPP5 (BioGRID) [PMID 33961781]; EPS8 (DIP) [PMID 23314863].
SKP1 interacts with ERO1B (BioGRID) [PMID 33961781]; ESR1 (IntAct/BioGRID) [PMID 23770852, 31527615]; ETV6 (BioGRID) [PMID 18426905]; FAF1 (IntAct/BioGRID) [PMID 18775313, 22730322]; FAS (BioGRID) [PMID 34917906]; FBH1 (BIND/IntAct/BioGRID/HPRD) [PMID 11956208, 15118074, 23319600, 27705803, 30596474, 31130363 and 1 more]; FBRS (BioGRID) [PMID 24981860]; FBXL12 (IntAct/BioGRID) [PMID 18660753, 23324393, 26124079, 27215384, 27705803, 31257023 and 3 more]; FBXL14 (IntAct/BioGRID) [PMID 27705803, 28514442, 32296183, 33961781]; FBXL15 (IntAct/BioGRID) [PMID 17463251, 19159283, 21572392, 26186194, 27705803, 28514442 and 4 more]; FBXL16 (BioGRID) [PMID 29499133, 32345600, 33961781]; FBXL17 (IntAct/BioGRID) [PMID 24035498, 27234298, 27705803, 30190310, 31257023, 31560077 and 1 more]; FBXL18 (IntAct/BioGRID) [PMID 27705803, 33961781]; FBXL19 (IntAct/BioGRID) [PMID 22660580, 24981860, 27705803, 28614300, 33961781]; FBXL2 (BIND/IntAct/BioGRID/HPRD) [PMID 10508920, 10531037, 19159283, 22399757, 23604317, 26790640 and 5 more]; FBXL20 (IntAct/BioGRID) [PMID 27705803, 32296183, 33961781]; FBXL21P (BioGRID) [PMID 24085301]; FBXL22 (IntAct/BioGRID) [PMID 22972877, 32296183, 33961781]; FBXL3 (BIND/IntAct/DIP/BioGRID/HPRD) [PMID 10531035, 23503662, 24085301, 28614300, 30596474, 32350066 and 1 more]; FBXL4 (BIND/IntAct/BioGRID/HPRD) [PMID 10531037, 27705803, 32877691, 33961781]; FBXL5 (BIND/IntAct/BioGRID/HPRD) [PMID 10531037, 19762596, 19762597, 21516116, 24157836, 24778179 and 7 more]; FBXL6 (IntAct/BioGRID) [PMID 19159283, 26344197, 27705803, 32576198, 33961781]; FBXL7 (BIND/IntAct/BioGRID) [PMID 15070733, 17704768, 25654763, 28614300]; FBXL8 (IntAct/BioGRID/HPRD) [PMID 10531037, 19159283, 25416956, 26496610, 27705803, 32296183 and 1 more]; FBXO10 (IntAct/BioGRID) [PMID 27705803, 33961781].
SKP1 interacts with FBXO11 (IntAct/DIP/BioGRID/HPRD) [PMID 17098746, 20596027, 22113614, 22632967, 23478441, 25416956 and 6 more]; FBXO15 (BioGRID/HPRD) [PMID 10531037, 12665572, 30596474, 31130363]; FBXO16 (BioGRID/HPRD) [PMID 10531037, 30596474, 30714168, 33961781]; FBXO17 (IntAct/BioGRID/HPRD) [PMID 10531037, 18203720, 21640084, 25416956, 26186194, 27705803 and 3 more]; FBXO2 (IntAct/BioGRID/HPRD) [PMID 9857061, 10531037, 12140560, 15109709, 17389369, 17494702 and 10 more]; FBXO21 (IntAct/BioGRID) [PMID 26085330, 26631746, 27705803, 31130363, 33961781]; FBXO22 (IntAct/BioGRID) [PMID 17463251, 26087183, 26496610, 27705803, 29945959, 30596474 and 6 more]; FBXO24 (BioGRID) [PMID 25582197]; FBXO25 (IntAct/BioGRID/HPRD) [PMID 16278047, 16714087, 18287534, 20473970, 32296183]; FBXO27 (IntAct/BioGRID) [PMID 18203720, 21640084, 32296183]; FBXO28 (IntAct/DIP/BioGRID) [PMID 20596027, 22632967, 25416956, 27705803, 27754753, 32296183 and 5 more]; FBXO3 (BIND/IntAct/DIP/BioGRID/HPRD) [PMID 10531037, 18809579, 20596027, 21516116, 22632967, 27705803 and 8 more]; FBXO30 (IntAct/BioGRID) [PMID 26087183, 26496610, 27705803, 31210753, 33961781]; FBXO31 (IntAct/DIP/BioGRID) [PMID 16357137, 19412162, 22632967, 23469015, 27568981, 29279382 and 2 more]; FBXO32 (IntAct/BioGRID/HPRD) [PMID 11717410, 23414517, 26753747]; FBXO33 (IntAct/BioGRID/HPRD) [PMID 16797541, 27705803, 33961781]; FBXO34 (IntAct/BioGRID/HPRD) [PMID 16169070, 26087183]; FBXO36 (BioGRID) [PMID 26087183, 33961781]; FBXO38 (IntAct/BioGRID) [PMID 27705803, 30804394, 33961781, 35813202]; FBXO4 (BIND/IntAct/BioGRID/HPRD) [PMID 10531035, 16278047, 17353931, 20181953, 21242966, 24019069 and 8 more]; FBXO40 (IntAct/BioGRID) [PMID 28514442, 33961781]; FBXO41 (BIND/IntAct/BioGRID) [PMID 15070733, 35598880]; FBXO42 (IntAct/BioGRID) [PMID 19509332, 27705803, 28514442, 31549767, 33961781, 35813202 and 1 more]; FBXO43 (IntAct/BioGRID) [PMID 32296183]; FBXO44 (IntAct/BioGRID/HPRD) [PMID 10531035, 17215248, 18203720, 19159283, 20057081, 21640084 and 8 more].
SKP1 interacts with FBXO45 (IntAct/BioGRID) [PMID 19398581, 24992930, 25143387, 27705803, 29997255, 33961781]; FBXO46 (IntAct/DIP/BioGRID) [PMID 19159283, 20596027, 22632967, 23658844, 27705803, 32296183 and 2 more]; FBXO48 (IntAct/BioGRID) [PMID 32296183]; FBXO5 (BIND/IntAct/BioGRID/HPRD) [PMID 10531035, 17380122, 17463251, 27705803, 31130363, 31257023 and 3 more]; FBXO6 (BIND/IntAct/BioGRID/HPRD) [PMID 10531035, 17215248, 17494702, 18203720, 21640084, 22268729 and 8 more]; FBXO7 (BIND/IntAct/DIP/BioGRID/HPRD) [PMID 10531035, 10531037, 15145941, 16096642, 16278047, 20596027 and 11 more]; FBXO8 (BioGRID/HPRD) [PMID 10531037, 18094045]; FBXO9 (IntAct/DIP/BioGRID/HPRD) [PMID 10531035, 17463251, 20596027, 22632967, 27705803, 32296183 and 1 more]; FBXW11 (BIND/IntAct/DIP/BioGRID/HPRD) [PMID 10230406, 10321728, 10644755, 12165731, 14743216, 15070733 and 19 more]; FBXW12 (BioGRID) [PMID 26171402]; FBXW2 (BIND/IntAct/DIP/BioGRID/HPRD) [PMID 10531035, 10531037, 11238952, 15070733, 19398581, 20596027 and 8 more]; FBXW4 (IntAct/DIP/BioGRID) [PMID 20596027, 22388891, 22632967, 23658844, 27705803, 33961781]; FBXW4P1 (BioGRID) [PMID 15070733]; FBXW5 (BIND/IntAct/DIP/BioGRID) [PMID 15070733, 19159283, 20596027, 22388891, 22632967, 23314863 and 9 more]; FBXW7 (BIND/IntAct/DIP/BioGRID) [PMID 11565034, 11585921, 12628165, 15070733, 17434132, 19412162 and 25 more]; FBXW8 (BIND/IntAct/DIP/BioGRID/HPRD) [PMID 10531037, 12481031, 15070733, 17205132, 18498745, 20596027 and 8 more]; FBXW9 (IntAct/BioGRID) [PMID 19159283, 27705803, 30596474, 33961781]; FGF11 (BioGRID) [PMID 28027390]; FKBP2 (BioGRID) [PMID 26344197]; FMO2 (BioGRID) [PMID 22242598]; FOXL1 (IntAct/BioGRID) [PMID 35140242]; FOXN2 (IntAct/BioGRID) [PMID 25609649]; FXR1 (BioGRID) [PMID 29142209]; FZR1 (BioGRID) [PMID 33306668, 33961781]; GAPDH (BioGRID) [PMID 35831314].
SKP1 interacts with GATA2 (IntAct/BioGRID) [PMID 25670854, 35140242]; GATA3 (IntAct/BioGRID) [PMID 35140242]; GCM1 (BioGRID) [PMID 15640526]; GHR (BioGRID) [PMID 23607312, 25505247]; GIT1 (IntAct/BioGRID) [PMID 27705803, 33961781]; GIT2 (BioGRID) [PMID 33961781]; GJB2 (BioGRID) [PMID 15109709]; GLMN (BioGRID) [PMID 22405651, 35831314]; GPS1 (BioGRID/HPRD) [PMID 11337588, 35831314]; GRK5 (BioGRID) [PMID 22952844]; GSK3A (BioGRID) [PMID 36736316]; GSK3B (BioGRID) [PMID 36736316]; H2AC4 (BioGRID) [PMID 27248496]; H2AC8 (BioGRID) [PMID 27248496]; H2BC3 (BioGRID) [PMID 27248496]; H4C1 (BioGRID) [PMID 27248496, 30804502]; H4C11 (BioGRID) [PMID 27248496, 30804502]; H4C12 (BioGRID) [PMID 27248496, 30804502]; H4C13 (BioGRID) [PMID 27248496, 30804502]; H4C14 (BioGRID) [PMID 27248496, 30804502]; H4C15 (BioGRID) [PMID 27248496, 30804502]; H4C16 (BioGRID) [PMID 27248496, 30804502]; H4C2 (BioGRID) [PMID 27248496, 30804502]; H4C3 (BioGRID) [PMID 27248496, 30804502]; H4C4 (BioGRID) [PMID 27248496, 30804502].
SKP1 interacts with H4C5 (BioGRID) [PMID 27248496, 30804502]; H4C6 (BioGRID) [PMID 27248496, 30804502]; H4C8 (BioGRID) [PMID 27248496, 30804502]; H4C9 (BioGRID) [PMID 27248496, 30804502]; H6PD (BioGRID) [PMID 33961781]; HDLBP (BioGRID) [PMID 36244648]; HECTD1 (BioGRID) [PMID 33961781]; HERC5 (BioGRID) [PMID 35671810]; HES1 (BioGRID) [PMID 29070679]; HEXIM1 (BioGRID) [PMID 29845934]; HEY1 (BioGRID) [PMID 26068074]; HIF1AN (BioGRID) [PMID 26972000]; HIVEP1 (BioGRID) [PMID 33961781]; HIVEP2 (BioGRID) [PMID 33961781]; HMGB3 (BioGRID) [PMID 35831314]; HNRNPL (BioGRID) [PMID 34333526]; HPS5 (BioGRID) [PMID 33961781]; HSP90AA1 (BioGRID) [PMID 18818696]; HSP90AB1 (IntAct) [PMID 18818696]; HSPA8 (BioGRID) [PMID 35831314]; HTT (IntAct/BioGRID) [PMID 25959826]; IDS (BioGRID) [PMID 33961781]; IKBKB (BioGRID/HPRD) [PMID 14743216, 35831314]; IKBKE (HPRD) [PMID 14743216]; IKBKG (HPRD) [PMID 14743216].
SKP1 interacts with INAVA (IntAct/BioGRID) [PMID 29420262]; INS (BioGRID) [PMID 32457219]; IQCB1 (IntAct/BioGRID) [PMID 21565611]; IQGAP2 (BioGRID/HPRD) [PMID 14743216, 35831314]; KCNMA1 (BioGRID) [PMID 29370161]; KCTD9 (IntAct/BioGRID) [PMID 25416956]; KDM2A (BIND/IntAct/BioGRID) [PMID 15070733, 17463251, 24981860, 27705803, 30033217, 33961781]; KDM2B (IntAct/BioGRID) [PMID 16943429, 17463251, 17704768, 24981860, 25533466, 26725323 and 7 more]; KEAP1 (IntAct) [PMID 30190310]; KIF14 (BioGRID) [PMID 31586073]; KIF23 (BioGRID) [PMID 31586073]; KLC1 (BioGRID) [PMID 21915095]; KLF4 (BioGRID) [PMID 26087183]; KLHL12 (IntAct/BioGRID) [PMID 30190310]; KLHL13 (IntAct) [PMID 30190310]; KLHL2 (IntAct) [PMID 30190310]; KLHL7 (IntAct) [PMID 30190310]; KLHL9 (IntAct) [PMID 30190310]; KMT5A (BioGRID) [PMID 26666832]; KPNA2 (BioGRID/HPRD) [PMID 14743216, 35831314]; LAMC1 (BioGRID) [PMID 33961781]; LAMTOR5 (IntAct/BioGRID) [PMID 23414517]; LARP7 (BioGRID) [PMID 29845934]; LATS2 (BioGRID) [PMID 24255178]; LMO2 (IntAct/BioGRID) [PMID 25416956].
SKP1 interacts with LPAR6 (HPRD) [PMID 14743216]; LRPPRC (BioGRID/HPRD) [PMID 14743216, 35831314]; MAGEA11 (BioGRID) [PMID 19828458]; MAGEC2 (BioGRID) [PMID 26540345]; MAGI3 (BioGRID) [PMID 35864508]; MAN2B1 (BioGRID) [PMID 33961781]; MAP3K7 (BioGRID) [PMID 33962073]; MAP4K1 (BioGRID) [PMID 24362026, 32640226]; MAPT (IntAct) [PMID 35063084]; MARCHF5 (BioGRID) [PMID 34964862]; MAX (IntAct/BioGRID) [PMID 27705803]; MBD3 (BioGRID) [PMID 33016927]; MBD5 (BioGRID) [PMID 36180891]; MBD6 (BioGRID) [PMID 36180891]; MCC (HPRD) [PMID 14743216]; MCF2L2 (BioGRID) [PMID 32203420]; MCFD2 (BioGRID) [PMID 26344197]; MCL1 (BioGRID) [PMID 28522751, 28776569]; MCM2 (BioGRID) [PMID 25963833]; MED21 (IntAct/DIP/BioGRID) [PMID 22479149]; MED6 (BioGRID) [PMID 22479149]; MEOX2 (BioGRID) [PMID 32296183]; MEPCE (BioGRID) [PMID 29845934]; MLLT1 (IntAct/BioGRID) [PMID 20203130]; MLLT10 (IntAct) [PMID 20203130].
SKP1 interacts with MLLT3 (IntAct/BioGRID) [PMID 20203130]; MOB3C (BioGRID) [PMID 37536630]; MORC4 (BioGRID) [PMID 33961781]; MPP1 (BioGRID) [PMID 33961781]; MTIF2 (BioGRID/HPRD) [PMID 14743216, 35831314]; MTSS1 (BioGRID) [PMID 24318128]; MTUS1 (IntAct/BioGRID) [PMID 27705803, 32296183, 33961781]; MTX2 (HPRD) [PMID 14743216]; MYC (IntAct/BioGRID) [PMID 12963825, 17314511, 21988832, 29467282, 30415952, 35013218]; MYCBP2 (IntAct/BioGRID) [PMID 27705803, 29997255, 33961781]; MYCN (BioGRID) [PMID 35013218]; MYO1D (BioGRID) [PMID 33961781]; NABP2 (BioGRID) [PMID 25249620]; NAGLU (BioGRID) [PMID 33961781]; NDC80 (IntAct/BioGRID) [PMID 27705803]; NEDD4 (BioGRID) [PMID 24657926]; NEDD8 (IntAct/BioGRID/HPRD) [PMID 10713156, 16503656, 21145461, 27705803, 35831314]; NFKB1 (BioGRID/HPRD) [PMID 14743216, 35831314]; NFKB2 (BioGRID/HPRD) [PMID 14743216, 35831314]; NFKBIA (IntAct/DIP/BioGRID/HPRD) [PMID 9990852, 10066435, 10230406, 10514433, 10644755, 11490016 and 5 more]; NFKBIB (IntAct/DIP/BioGRID/HPRD) [PMID 14743216, 35831314]; NFKBIE (IntAct/DIP/HPRD) [PMID 14743216]; NFX1 (BioGRID) [PMID 31059266]; NME2 (BioGRID) [PMID 33961781]; NME2P1 (BioGRID) [PMID 33961781].
SKP1 interacts with NMNAT2 (BioGRID) [PMID 29997255]; NOS2 (BioGRID) [PMID 23438482]; NRBP1 (BioGRID) [PMID 35831314]; NUAK1 (BioGRID) [PMID 24785407]; NUDT9P1 (BioGRID) [PMID 25416956]; NUPR1 (BioGRID) [PMID 32780723]; OBSL1 (DIP/BioGRID) [PMID 21572988, 31343991]; ORC1 (BioGRID) [PMID 31160578]; PAK2 (IntAct/BioGRID) [PMID 26496610]; PCBP1 (BioGRID) [PMID 28963376]; PCGF1 (IntAct/BioGRID) [PMID 16943429, 22325352, 24981860, 26687479, 27505670, 27705803 and 2 more]; PCGF2 (BioGRID) [PMID 24981860]; PCGF3 (BioGRID) [PMID 24981860]; PCGF5 (BioGRID) [PMID 24981860]; PCGF6 (BioGRID) [PMID 24981860]; PCK1 (BioGRID) [PMID 21726808]; PCNT (DIP) [PMID 25503564]; PDCD2 (HPRD) [PMID 14743216]; PDCD5 (DIP) [PMID 21572988]; PER1 (DIP) [PMID 23503662]; PFDN2 (BioGRID) [PMID 35831314]; PFDN5 (DIP) [PMID 21572988]; PHB1 (BioGRID) [PMID 27025967]; PHC1 (BioGRID) [PMID 24981860]; PHC3 (BioGRID) [PMID 24981860].
SKP1 interacts with PIH1D1 (BioGRID) [PMID 28515276]; PIP4K2A (BioGRID) [PMID 26344197]; PIP4K2B (BioGRID) [PMID 26344197]; PIP4K2C (BioGRID) [PMID 26344197]; PLBD2 (BioGRID) [PMID 33961781]; PLEKHA4 (BioGRID) [PMID 31091453]; PLK2 (BioGRID) [PMID 34234930]; PML (BioGRID) [PMID 18809579]; POLR1A (BioGRID) [PMID 35831314]; POLR1B (BioGRID/HPRD) [PMID 14743216, 35831314]; POLR1D (HPRD) [PMID 14743216]; POLR1E (BioGRID/HPRD) [PMID 14743216, 35831314]; POLR1G (BioGRID/HPRD) [PMID 14743216, 35831314]; POLR2E (BioGRID) [PMID 35831314]; POLR2H (BioGRID/HPRD) [PMID 14743216, 35831314]; POLR2L (HPRD) [PMID 14743216]; PPARGC1A (BioGRID) [PMID 26407237]; PPP1CA (IntAct/BioGRID/HPRD) [PMID 17274640]; PPP1CC (IntAct/BioGRID) [PMID 17274640]; PPP1R12B (BioGRID) [PMID 26344197]; PPP6C (BioGRID/HPRD) [PMID 14743216, 35831314]; PPP6R1 (BioGRID/HPRD) [PMID 14743216, 35831314]; PRC1 (BioGRID) [PMID 31586073]; PREX1 (BioGRID) [PMID 32203420]; PRMT1 (BioGRID) [PMID 28883095].
SKP1 interacts with PRPF8 (BioGRID) [PMID 28515276]; PSEN1 (IntAct/BioGRID) [PMID 25959826]; PSMA1 (IntAct/BioGRID) [PMID 27705803]; PSMA2 (IntAct/BioGRID) [PMID 19193609, 27705803]; PSMA3 (IntAct/BioGRID) [PMID 27705803]; PSMA4 (IntAct/BioGRID) [PMID 27705803]; PSMA5 (IntAct/BioGRID) [PMID 27705803]; PSMA6 (IntAct/BioGRID) [PMID 27705803]; PSMA7 (IntAct/BioGRID) [PMID 27705803]; PSMB1 (IntAct/BioGRID) [PMID 27705803]; PSMB2 (IntAct/BioGRID) [PMID 27705803]; PSMB3 (IntAct/BioGRID) [PMID 27705803]; PSMB4 (IntAct/BioGRID) [PMID 27705803]; PSMB5 (IntAct/BioGRID) [PMID 27705803]; PSMB6 (IntAct/BioGRID) [PMID 27705803]; PSMB7 (IntAct/BioGRID) [PMID 27705803]; PSME3 (BioGRID) [PMID 27215384]; PSMF1 (IntAct/BioGRID) [PMID 27705803, 33961781]; PTAR1 (BioGRID) [PMID 33961781]; PTCH1 (BioGRID) [PMID 26885983]; PTEN (BioGRID) [PMID 26561776, 32249768]; PTGFRN (BioGRID) [PMID 33961781]; RAF1 (BioGRID) [PMID 36244648]; RASAL2 (HPRD) [PMID 14743216]; RASSF1 (BioGRID) [PMID 18071316].
SKP1 interacts with RBL2 (BioGRID) [PMID 12717421]; RBM14 (IntAct/BioGRID) [PMID 27705803]; RBPJ (BioGRID) [PMID 36129980]; RBX1 (BIND/IntAct/DIP/BioGRID/HPRD) [PMID 10713156, 11245432, 11359933, 11717410, 11961546, 12140560 and 26 more]; RC3H1 (BioGRID) [PMID 30209976]; RECQL4 (BioGRID) [PMID 29229926]; REL (BioGRID/HPRD) [PMID 14743216, 35831314]; RELA (BioGRID/HPRD) [PMID 14743216, 35831314]; RIN3 (IntAct/BioGRID) [PMID 32552912]; RING1 (IntAct/BioGRID) [PMID 24981860, 27705803, 33961781, 35831314]; RIPK4 (IntAct/BioGRID) [PMID 26972000, 29435596]; RNASET2 (BioGRID) [PMID 33961781]; RNF113A (BioGRID) [PMID 35819319]; RNF2 (IntAct/BioGRID) [PMID 22325352, 24457600, 24981860, 27705803, 33961781]; RPP14 (HPRD) [PMID 14743216]; RUFY1 (BioGRID) [PMID 36282215]; RUVBL1 (BioGRID) [PMID 35831314]; RUVBL2 (BioGRID) [PMID 35831314]; RYBP (IntAct/BioGRID) [PMID 22325352, 24981860, 27705803, 35831314]; SCNN1D (BioGRID) [PMID 23589227]; SEC23B (BioGRID) [PMID 30596474]; SERINC3 (HPRD) [PMID 10531037]; SF3B3 (BioGRID) [PMID 23951410]; SFN (BioGRID) [PMID 30728155]; SGSH (BioGRID) [PMID 33961781].
SKP1 interacts with SIAH1 (HPRD) [PMID 11389839]; SKP2 (BIND/IntAct/DIP/BioGRID/HPRD) [PMID 9827542, 10531035, 10559858, 10559916, 10918611, 11099048 and 45 more]; SLBP (BioGRID) [PMID 27773672]; SMAD3 (BioGRID/HPRD) [PMID 11359933, 35831314]; SNCA (IntAct/BioGRID) [PMID 31167929, 31980649]; SNRNP70 (BioGRID) [PMID 11850407]; SNX18 (BioGRID) [PMID 33961781]; SORL1 (BioGRID) [PMID 33961781]; SPAST (BioGRID) [PMID 35869491]; SPDYE4 (IntAct) [PMID 35016035]; SPRED1 (IntAct) [PMID 32814053]; SPRING1 (BioGRID) [PMID 33961781]; SPRYD3 (BioGRID) [PMID 33961781]; SSU72 (BioGRID) [PMID 26344197]; STAU1 (BioGRID) [PMID 36232890]; STING1 (IntAct) [PMID 29251827]; STYX (IntAct/BioGRID) [PMID 27432908, 27880917]; SUGT1 (IntAct/BioGRID/HPRD) [PMID 12746458, 16501598, 18818696, 26344197]; SUN2 (IntAct/BioGRID) [PMID 30833792, 33961781]; SUZ12 (BioGRID) [PMID 24457600]; SWSAP1 (IntAct) [PMID 31665741]; TAGLN (IntAct) [PMID 32774160]; TBK1 (BioGRID) [PMID 14743216]; TBL1X (BioGRID/HPRD) [PMID 11389839, 35831314]; TBXT (IntAct/BioGRID) [PMID 35140242].
SKP1 interacts with TERF1 (BioGRID) [PMID 20181953]; TEX101 (IntAct/BioGRID) [PMID 30097533]; TFAP4 (BioGRID) [PMID 24500709, 33961781]; TLN2 (IntAct/BioGRID) [PMID 26496610]; TNFRSF10B (BioGRID) [PMID 32313199]; TNIP2 (BioGRID) [PMID 27609421]; TP53 (IntAct/BioGRID) [PMID 22653443, 23443559]; TRAF1 (BioGRID) [PMID 25996949]; TRAF7 (BioGRID) [PMID 33961781]; TRIM21 (BioGRID) [PMID 16880511, 35831314]; TRIM67 (BioGRID) [PMID 36215168]; TRIP13 (DIP) [PMID 21572988]; TRRAP (BioGRID) [PMID 19066453]; TTC21A (IntAct/BioGRID) [PMID 25416956]; TTC9C (IntAct/BioGRID) [PMID 25416956, 26496610, 32296183, 33961781]; TUBG1 (BioGRID) [PMID 23443559]; TUBGCP3 (BioGRID) [PMID 23443559]; UBA1 (IntAct) [PMID 18805092, 22660580]; UBAP2L (BioGRID) [PMID 35831314]; UBC (BioGRID) [PMID 16196087, 17550899]; UBE2B (BioGRID) [PMID 22939629]; UBE2D1 (IntAct/BioGRID) [PMID 10973499, 17081987, 22660580]; UBE2D2 (IntAct) [PMID 18805092]; UBE2G1 (IntAct) [PMID 22660580]; UBE2M (BioGRID) [PMID 28581483].
SKP1 interacts with UBXN7 (IntAct/BioGRID) [PMID 18775313]; UHRF2 (IntAct/BioGRID) [PMID 21952639]; USP15 (BioGRID) [PMID 28276505]; USP37 (BioGRID) [PMID 23027877, 26299517]; USP47 (BioGRID) [PMID 35831314]; USP7 (BioGRID) [PMID 33961781]; VBP1 (DIP) [PMID 21572988]; VCP (BioGRID) [PMID 23383273, 23443559]; VIRMA (BioGRID) [PMID 29507755]; WNT10B (BioGRID) [PMID 33961781]; XIAP (BioGRID) [PMID 33961781]; YAF2 (IntAct/BioGRID) [PMID 22325352, 24981860, 27705803]; YAP1 (BioGRID) [PMID 35723276]; YBX1 (IntAct/HPRD) [PMID 16797541]; YWHAB (BioGRID) [PMID 35271311]; YWHAG (BioGRID) [PMID 26344197, 35271311]; ZC3H18 (BioGRID) [PMID 29298432]; ZC3HC1 (BIND/BioGRID) [PMID 16009132, 17389604, 22205987, 26474281, 28115489, 33961781 and 1 more]; ZNRF3 (BioGRID) [PMID 29497989]; ZRANB1 (BioGRID) [PMID 35944360]; ZXDA (BioGRID) [PMID 35813202].
SKP1 is in a complex with ANKRD28 (CORUM) [PMID 14743216]; BCOR (IntAct/CORUM) [PMID 14681455, 16943429, 22325352, 27568929, 33202645, 34680880]; BCORL1 (IntAct) [PMID 14681455, 22325352, 27568929, 33202645, 34680880]; BTRC (IntAct/CORUM) [PMID 9990852, 10097128, 10644755, 10713156, 11359933, 12464174 and 5 more]; CACYBP (CORUM) [PMID 11389839]; CCNE1 (CORUM) [PMID 17409098]; CCNF (IntAct) [PMID 14681455, 15520277, 20596027, 34445249]; CDK2 (CORUM) [PMID 17409098]; CDKN1B (CORUM) [PMID 17409098]; CHUK (CORUM) [PMID 14743216]; CKS1B (CORUM) [PMID 17409098]; COPS8 (CORUM) [PMID 11337588]; CRY1 (CORUM) [PMID 17463251]; CRY2 (CORUM) [PMID 17463251]; CUL1 (IntAct/CORUM) [PMID 9736735, 9990852, 10097128, 10230406, 10471509, 10644755 and 100 more]; CUL2 (CORUM) [PMID 11337588]; CUL3 (CORUM) [PMID 11337588]; CUL7 (IntAct/CORUM) [PMID 12481031, 14681455, 15520277, 34445249, 34478796, 35982156]; FBH1 (IntAct/CORUM) [PMID 11956208, 14681455, 15118074, 15520277, 34445249]; FBXL12 (IntAct) [PMID 11961546, 14681455, 15520277, 23707388, 27215384, 33234069 and 1 more]; FBXL13 (IntAct) [PMID 11961546, 14681455, 15520277, 29348145, 34445249, 35438057]; FBXL14 (IntAct) [PMID 11961546, 14681455, 15520277, 33234069, 34445249, 36372232]; FBXL15 (IntAct) [PMID 11961546, 14681455, 15520277, 21572392, 33234069, 34445249]; FBXL16 (IntAct) [PMID 11961546, 14681455, 15520277, 33234069, 34445249, 34818544]; FBXL17 (IntAct) [PMID 11961546, 14681455, 15520277, 30190310, 33234069, 34445249].
SKP1 is in a complex with FBXL18 (IntAct) [PMID 11961546, 14681455, 15520277, 25654763, 33234069, 34445249]; FBXL19 (IntAct) [PMID 11961546, 14681455, 15520277, 33234069, 34445249]; FBXL2 (IntAct) [PMID 11961546, 14681455, 15520277, 23542741, 33234069, 34445249]; FBXL20 (IntAct) [PMID 11961546, 14681455, 15520277, 33234069, 34731788]; FBXL21P (IntAct) [PMID 11961546, 14681455, 15520277, 23452855, 33234069, 34445249]; FBXL22 (IntAct) [PMID 11961546, 14681455, 15520277, 22972877, 33234069, 34445249]; FBXL3 (IntAct/CORUM) [PMID 11961546, 14681455, 15520277, 17463251, 33234069, 34445249]; FBXL4 (IntAct) [PMID 11961546, 14681455, 15520277, 33234069, 34445249, 36896912]; FBXL5 (IntAct) [PMID 11961546, 14681455, 15520277, 19762597, 33234069, 34445249]; FBXL6 (IntAct) [PMID 11961546, 14681455, 15520277, 32576198, 33234069, 34445249]; FBXL7 (IntAct) [PMID 11961546, 14681455, 15520277, 25654763, 33234069, 34445249 and 2 more]; FBXL8 (IntAct) [PMID 11961546, 14681455, 15520277, 33234069, 34445249, 35438057]; FBXO10 (IntAct/CORUM) [PMID 14681455, 15520277, 23431138, 28515150, 34244497, 34445249]; FBXO11 (IntAct/CORUM) [PMID 14681455, 15520277, 17098746, 23478441, 34445249]; FBXO15 (IntAct) [PMID 14681455, 15520277, 24703837, 34445249]; FBXO16 (IntAct) [PMID 14681455, 15520277, 34445249]; FBXO17 (IntAct/CORUM) [PMID 14681455, 15520277, 18203720, 31646557, 34445249]; FBXO2 (IntAct) [PMID 14681455, 15520277, 34445249, 34515398, 35525855]; FBXO21 (IntAct) [PMID 14681455, 15520277, 26085330, 34445249]; FBXO22 (IntAct) [PMID 14681455, 15520277, 34445249]; FBXO24 (IntAct) [PMID 14681455, 15520277, 25582197, 32828318, 34445249]; FBXO25 (IntAct) [PMID 14681455, 15520277, 34445249, 34513836]; FBXO27 (IntAct/CORUM) [PMID 14681455, 15520277, 18203720, 31432621, 34445249]; FBXO28 (IntAct) [PMID 14681455, 15520277, 23776131, 34445249, 36115843]; FBXO3 (IntAct) [PMID 14681455, 15520277, 34445249, 35127719].
SKP1 is in a complex with FBXO30 (IntAct) [PMID 14681455, 15520277, 34445249, 36799168]; FBXO31 (IntAct/CORUM) [PMID 14681455, 15520277, 16357137, 26124108, 34445249, 35940557 and 1 more]; FBXO32 (IntAct) [PMID 14681455, 15520277, 15531760, 18354498, 25944903, 34178666 and 1 more]; FBXO33 (IntAct) [PMID 14681455, 15520277, 16797541, 34445249]; FBXO34 (IntAct) [PMID 14681455, 15520277, 33842473, 34445249]; FBXO36 (IntAct) [PMID 14681455, 15520277, 34445249]; FBXO38 (IntAct) [PMID 14681455, 15520277, 34445249, 35813202]; FBXO39 (IntAct) [PMID 14681455, 15520277, 34445249]; FBXO4 (IntAct) [PMID 14681455, 15520277, 33784509, 34445249]; FBXO40 (IntAct) [PMID 14681455, 15520277, 32101031, 34445249, 35886949]; FBXO41 (IntAct) [PMID 14681455, 15520277, 34445249, 35598880]; FBXO42 (IntAct) [PMID 14681455, 15520277, 34445249, 36129980]; FBXO43 (IntAct) [PMID 14681455, 15520277, 34445249, 36937431]; FBXO44 (IntAct/CORUM) [PMID 14681455, 15520277, 18203720, 33008920, 34445249]; FBXO45 (IntAct) [PMID 14681455, 15520277, 29997255, 34445249]; FBXO46 (IntAct) [PMID 14681455, 15520277, 30171069, 34445249]; FBXO47 (IntAct) [PMID 14681455, 15520277, 34445249, 35489071]; FBXO5 (IntAct) [PMID 14681455, 15520277, 34445249, 35634770]; FBXO6 (IntAct/CORUM) [PMID 14681455, 15520277, 18203720, 27855403, 34445249]; FBXO7 (IntAct) [PMID 14681455, 15520277, 34445249, 36261086]; FBXO8 (IntAct) [PMID 14681455, 15520277, 18094045, 31024008, 34445249]; FBXO9 (IntAct) [PMID 14681455, 15520277, 23263282, 34445249, 35025031]; FBXW10 (IntAct) [PMID 14681455, 15520277, 20498703]; FBXW11 (IntAct/CORUM) [PMID 10097128, 10230406, 10644755, 14681455, 14743216, 15070733 and 3 more]; FBXW12 (IntAct) [PMID 14681455, 15520277, 26171402].
SKP1 is in a complex with FBXW2 (IntAct/CORUM) [PMID 14681455, 15520277, 15640526, 34445249, 35414786]; FBXW4 (IntAct) [PMID 10471509, 14681455, 15520277, 34445249, 35414786]; FBXW5 (IntAct) [PMID 14681455, 15520277, 21725316, 34368969, 34445249, 35414786]; FBXW7 (IntAct/CORUM) [PMID 11565034, 11585921, 14681455, 15520277, 17298674, 24298052 and 2 more]; FBXW8 (IntAct/CORUM) [PMID 12481031, 12904573, 14681455, 15520277, 34445249, 34478796 and 1 more]; FBXW9 (IntAct) [PMID 14681455, 15520277]; GLMN (CORUM) [PMID 12904573]; GPS1 (CORUM) [PMID 11337588]; HSPA8 (CORUM) [PMID 16943429]; IKBKB (CORUM) [PMID 14743216]; IKBKE (CORUM) [PMID 14743216]; IKBKG (CORUM) [PMID 14743216]; IQGAP2 (CORUM) [PMID 14743216]; KDM2A (IntAct) [PMID 10945468, 11961546, 14681455, 15520277, 33234069, 33692209]; KDM2B (IntAct/CORUM) [PMID 11961546, 14681455, 15520277, 16943429, 22325352, 27568929 and 4 more]; KPNA2 (CORUM) [PMID 14743216]; LMO7 (IntAct) [PMID 14681455, 15520277, 33767426, 34445249]; LRPPRC (CORUM) [PMID 14743216]; MCC (CORUM) [PMID 14743216]; MTIF2 (CORUM) [PMID 14743216]; MYCBP2 (IntAct) [PMID 14681455, 15520277, 29997255, 34445249]; NEDD8 (CORUM) [PMID 10713156]; NFKB1 (CORUM) [PMID 14743216]; NFKB2 (CORUM) [PMID 14743216]; NFKBIA (CORUM) [PMID 10644755].
SKP1 is in a complex with NFKBIB (CORUM) [PMID 14743216]; PCGF1 (IntAct/CORUM) [PMID 14681455, 16943429, 22325352, 27568929, 33202645, 34680880]; PDCD2 (CORUM) [PMID 14743216]; PFDN2 (CORUM) [PMID 14615539]; POLR1A (CORUM) [PMID 14743216]; POLR1B (CORUM) [PMID 14743216]; POLR1D (CORUM) [PMID 14743216]; POLR1E (CORUM) [PMID 14743216]; POLR1G (CORUM) [PMID 14743216]; POLR2E (CORUM) [PMID 14615539]; POLR2H (CORUM) [PMID 14743216]; POLR2L (CORUM) [PMID 14743216]; PPP6C (CORUM) [PMID 14743216]; PPP6R1 (CORUM) [PMID 14743216]; PPP6R2 (CORUM) [PMID 14743216]; RASAL2 (CORUM) [PMID 14743216]; RBX1 (IntAct/CORUM) [PMID 10097128, 10230406, 10471509, 10713156, 10945468, 11337588 and 93 more]; REL (CORUM) [PMID 14743216]; RELA (CORUM) [PMID 14743216]; RING1 (IntAct/CORUM) [PMID 14681455, 16943429, 22325352, 27568929, 33202645, 34680880]; RNF2 (IntAct/CORUM) [PMID 14681455, 16943429, 22325352, 27568929, 33202645, 34680880]; RUVBL1 (CORUM) [PMID 14615539]; RUVBL2 (CORUM) [PMID 14615539]; RYBP (IntAct/CORUM) [PMID 14681455, 16943429, 22325352, 27568929, 33202645, 34680880]; SIAH1 (CORUM) [PMID 11389839].
SKP1 is in a complex with SKP2 (IntAct/CORUM) [PMID 9736735, 10230406, 11337588, 11961546, 12609982, 14615539 and 5 more]; SMAD3 (CORUM) [PMID 11359933]; STAP1 (CORUM) [PMID 14615539]; TBL1X (CORUM) [PMID 11389839]; TSPAN17 (IntAct) [PMID 14681455, 15520277, 34445249, 35301243]; URI1 (CORUM) [PMID 14615539]; YAF2 (IntAct) [PMID 14681455, 22325352, 27568929, 33202645, 34680880]; ZC3HC1 (CORUM) [PMID 16009132].